Organism: Mus musculus
Source: MSigDB 2026.2.Mm, Mammalian Phenotype Ontology

Members (69):
- Atox1 (antioxidant 1 copper chaperone)
- Mrtfb (myocardin related transcription factor B)
- Carm1 (coactivator-associated arginine methyltransferase 1)
- Psen2 (presenilin 2)
- Man1a2 (mannosidase, alpha, class 1A, member 2)
- Gsn (gelsolin)
- Fgfr2 (fibroblast growth factor receptor 2)
- Aggf1 (angiogenic factor with G patch and FHA domains 1)
- Thbs1 (thrombospondin 1)
- Tgfbr1 (transforming growth factor, beta receptor I)
- Hspg2 (perlecan (heparan sulfate proteoglycan 2))
- Tgfb3 (transforming growth factor, beta 3)
- Lyz2 (lysozyme 2)
- Dpp4 (dipeptidylpeptidase 4)
- Heg1 (heart development protein with EGF-like domains 1)
- Lox (lysyl oxidase)
- Cav1 (caveolin 1, caveolae protein)
- Erg (ETS transcription factor)
- Ticam1 (TIR domain containing adaptor molecule 1)
- Epha3 (Eph receptor A3)
- Serpine1 (serine (or cysteine) peptidase inhibitor, clade E, member 1)
- Mmp10 (matrix metallopeptidase 10)
- Crhr1 (corticotropin releasing hormone receptor 1)
- Ptger4 (prostaglandin E receptor 4 (subtype EP4))
- Col1a1 (collagen, type I, alpha 1)
- Lmf1 (lipase maturation factor 1)
- Abca3 (ATP-binding cassette, sub-family A member 3)
- Fgf10 (fibroblast growth factor 10)
- Fbn1 (fibrillin 1)
- Ash1l (ASH1 like histone lysine methyltransferase)
- Atp7a (ATPase, copper transporting, alpha polypeptide)
- Adm (adrenomedullin)
- Pdgfa (platelet derived growth factor, alpha)
- Relb (Relb proto-oncogene, NFKB subunit)
- Nos3 (nitric oxide synthase 3, endothelial cell)
- Git1 (GIT ArfGAP 1)
- Rbpms (RNA binding protein gene with multiple splicing)
- Grin1 (glutamate receptor, ionotropic, NMDA1 (zeta 1))
- Npr1 (natriuretic peptide receptor 1)
- Foxf1 (forkhead box F1)
- Chd2 (chromodomain helicase DNA binding protein 2)
- Gpr4 (G protein-coupled receptor 4)
- Scg5 (secretogranin V)
- Nfe2l2 (nuclear factor, erythroid derived 2, like 2)
- Tgfbr2 (transforming growth factor, beta receptor II)
- Plat (plasminogen activator, tissue)
- Hopx (HOP homeobox)
- Rspo2 (R-spondin 2)
- Abca1 (ATP-binding cassette, sub-family A member 1)
- Nkx2-1 (NK2 homeobox 1)
- Slit3 (slit guidance ligand 3)
- Wnt7b (WNT family member 7B)
- F13a1 (coagulation factor XIII, A1 subunit)
- Ntf3 (neurotrophin 3)
- Lpcat1 (lysophosphatidylcholine acyltransferase 1)
- Cxadr (coxsackie virus and adenovirus receptor)
- Lpar4 (lysophosphatidic acid receptor 4)
- Ap3b1 (adaptor-related protein complex 3, beta 1 subunit)
- Arpin (actin-related protein 2/3 complex inhibitor)
- Alpl (alkaline phosphatase, liver/bone/kidney)
- Gba1 (glucosylceramidase beta 1)
- Mmut (methylmalonyl-Coenzyme A mutase)
- Ntrk3 (neurotrophic tyrosine kinase, receptor, type 3)
- Hspa5 (heat shock protein family A (Hsp70) member 5)
- Fbln5 (fibulin 5)
- Inpp5d (inositol polyphosphate-5-phosphatase D)
- Ace2 (angiotensin converting enzyme 2)
- Timp1 (tissue inhibitor of metalloproteinase 1)
- Prdx6 (peroxiredoxin 6)

Gene set: MP_ABNORMAL_PULMONARY_CIRCULATION
any anomaly in the circulation of blood through the lungs
Exact source: MP:0002295
